Transcription factor: ZBED2 (zinc finger BED-type containing 2)
Species: Homo sapiens
Database: ChEA3 tissue library, other lower GI
Content: genes co-expressed with the factor in samples of this tissue

Co-expressed genes (300):
TENM2, MCCC1, PSAT1, MPHOSPH10, OGFOD1, FBXO21, FGF18, NXF2, CCNA1, SOX17, HEY1, SYBU, LDHB, LPAR3, OFD1, NDUFC2, SMS, SUDS3, IL20RA, ACP6, BTG3, DYNC1I1, HMGB3, TNNT1, SRP72,
ERBB4, SLC48A1, S100A10, SCNN1G, CPNE4, BAG5, DUSP14, GGCT, SLC26A4, SAV1, ZNF474, METAP1, KCTD1, AC005758.1, PRSS16, PITPNM3, ALPL, MAGEA11, DLX6, STXBP6, CFAP52, STX19, RP11-578F21.3, ANKRD66, STOML3,
HEY2, SORBS2, RNF8, NFXL1, KCNK13, UPK3B, TXNDC16, HMGN5, WWC1, FARSB, BCAP29, RP1-253B10.1, SPAG11B, ACOX3, STX18, SPAG8, PPA1, TPD52L1, KLHL14, RP3-454G6.2, AC002075.3, RGS9BP, CLDN16, RNASET2, ASRGL1,
CLGN, RP11-432M8.8, TNNC1, SSX1, MRPL45P1, SUMO2P1, CT47A7, WFDC9, RP11-432M8.11, RP11-432M8.17, CTD-2127O16.2, GJA8, MAGEC1, GMNN, IGFL1, MAGEC2, PRAMEF27, PRAMEF5, H2AC10P, LEUTX, TRIM49C, TRIM53BP, FLG, TRIM49, TRBV5-7,
SSX2, SOSTDC1, TENT5D, PRAMEF2, GLIS3, RP11-811I15.1, RP11-366M4.19, C9orf152, AC009237.17, AC009238.7, CTC-459F4.7, TRIM49D1, HOXC13, RP11-688H10.1, EYA2, FYB2, TRIM53CP, CRIPTOP7, CCDC146, ZNF750, AC093698.4, MRGPRX1, MTND2P23, OR2T3, RP11-548K12.4,
KRT6A, PKP2, CCNE1, RP11-554D14.3, RP11-529A4.4, BCRP9, TRIM53AP, RP4-789D17.4, NAV2, MARK2P5, CDH6, KRT75, KRT80, RP11-321E2.8, OR13K1P, AP000705.6, FAM216B, DMKN, TAF9P3, OR2T2, PODXL, TM4SF1, H2AC9P, RP4-775C13.3, FOXR2,
CARS1P2, CCNB1, LRRN4, PREPL, RP11-321E2.13, TRIM43, MSX1, TRBV7-7, RP11-415I12.2, SRRM1, SLFN13, MAGEA12, ACSM3, HMGN1P17, RP11-698E18.1, PRKAG2, TRIM51BP, IGFL1P1, EYA4, SHISA8, SUSD4, CFAP95, DENND2C, PRAMEF34P, TRBV7-4,
KRTAP19-7, PRPF19P1, RARRES2P8, RP11-478L17.1, SSU72L1, RP11-447G11.1, PRR11, SOD2P1, RP11-25D10.2, SPINT2, RP11-322L17.1, MRPL49P2, RP11-554D14.4, RP11-188I24.1, SSU72L6, CTC-432M15.3, GYG1P2, RP11-432M8.9, MBD3L2, THEM4, SSU72L4, NKPD1, CCN3, OR7E19P, SUFU,
ST3GAL6, MBD3L3, LONRF2P1, HOXB3, GPT2, DRC9, PDSS1P2, ZNF528, MYL7, CLDN1, CKMT2, FAT2, VTCN1, MOGAT1, SOX7, CTAGE11P, WDR77, GRIN2B, AC009237.16, EPHA7, RP11-548B3.3, CAPSL, PRKX, GGTA1P, PRAMEF12,
SPAG11A, OR2T11, ATP6V0E2, C11orf16, TRBV17, SLC7A1, TRBV5-8, SPOCK2, ALDH3A1, H2BW1, RGS7, TEKT4, UBTFL3, RP11-152F13.13, USP17L13, DNAI7, CNOT11, KRT5, CTB-161J7.2, TRMT10A, SERPINA5, NWD1, CCDC40, AKAP14, ACAT2,
KRT18, AIF1L, WFDC13, PACRG, RAPGEF3, PRAME, TMEM190, ABLIM1, VIT, FOLR1, ENTREP1, OR5AW1P, RP11-466C23.5, RPS7P8, SPA17, ZDHHC9, RP11-680E19.2, RP4-663N10.2, DHFRP1, CCT6A, GNG5B, FKBP1AP2, NEK11, SVIP, PLA2G4F,
FGL1, AMBN, RNF183, CES5AP1, SNRPD2P2, FBXO43, WFDC2, CSE1L, BHLHE41, PRXL2A, FOXA2, GTF3AP2, RP11-807H22.6, CTD-2535P7.2, PRAMEF4, RP11-1079J22.1, RP11-1324A7.2, RP11-476J6.1, RP11-167P23.4, CTB-50E14.5, WNT10A, AK4, DNAI2, TSTD1, ILDR1
